SPRR1B
Homo sapiens, Harmonizome dataset Pathway Commons Protein-Protein Interactions

small proline-rich protein 1B.  (NCBI Entrez Gene Database, 6699)

Link: http://www.ncbi.nlm.nih.gov/gene/6699
Set type: interacting protein
Association: protein-protein associations from low-throughput or high-throughput protein-protein interaction data
Measurement: association by data aggregation

Genes (211):
ACAD11, ACTB, ACTN1, ACTN3, ACTR3, AKAP9, ANAPC5, ANKFY1, AP2A1, ARPC2, ASB2, ATG2A, BICD1, BRD8, CCAR1, CCDC106, CDC16, CDC5L, CGN, CHM, CLASP2, CLCF1, CNN1, COPB2, COPG2,
CPSF6, CPT1A, CTNNB1, CTTN, CWC15, CWC27, DDX39A, DDX3X, DDX41, DDX50, DLGAP4, DNTTIP1, EDC4, EEF1A2, EPB41L5, ESR1, ESR2, FAM120A, FIP1L1, FLG, FLNB, FLNC, FMR1, FTSJ3, GDI2,
GFAP, GIGYF1, GNB3, GNL2, GNL3, GOLGA3, GOLGA4, GSN, GSPT1, GTF3C1, GTF3C4, GTF3C5, GTPBP4, H1-2, HCFC1, HCFC2, HEATR4, HP1BP3, HR, HSPA5, HSPA6, HSPA8, HTATSF1, KATNAL2, KHDRBS1,
KRI1, LAD1, LARP1, LAS1L, LONP1, LRRC1, LRRC59, LYAR, MED1, MED12, MED13, MED14, MED16, MED17, MED23, MED24, MED27, MED4, MIDEAS, MRPL44, MRPL45, MRPS15, MRPS2, MRPS21, MRPS22,
MRPS27, MRPS31, MRPS5, MRPS9, MTA2, MYBBP1A, MYL6, MYLK2, MYO1C, MYO3B, NAT10, NBPF8, NCBP1, NCOA3, NOP56, NRIP1, NUP205, PABPC1L, PABPC3, PABPC5, PBRM1, PELP1, PES1, PIK3R4, PIP,
PKP3, PPP2R1A, PRDX1, PRDX3, PRDX4, PREPL, PRKDC, PRKRA, PROSER2, PRPF31, PRPH, PRRC2C, PSMD1, PTCD3, RAB5C, RACK1, RALY, RBM10, RBM14, RBM25, RBM43, RBM47, RBMXL2, RMDN3, RPF2,
RPL13AP3, RPL17, RPL18A, RPL23, RPL23A, RPL29, RPL32, RPL36, RPL36AL, RPL3L, RPL7, RPL7A, RPLP0, RPS11, RPS13, RPS16, RPS18, RPS24, RPS25, RPS26, RPS27L, RPS3, RPS4X, RPS4Y1, RPS6,
RPS7, RPS9, RRBP1, RRP12, RTCB, S100A7, SCN1A, SERBP1, SF3A1, SF3B3, SIN3A, SIPA1L2, SLC7A6, SMARCA5, SMARCC2, SMC1A, SMN2, SMTN, SND1, SPRR1A, SRSF2, SRSF5, SSR1, SYNGAP1, TAF15,
TCOF1, TEX10, THOC6, TOGARAM1, TRIM24, TUBA1A, TUBA1C, USF2, VIM, WDR18, WDR62
